Organism: Homo sapiens
Source: Enrichr library GO Biological Process 2026
Set type: genes annotated to a Gene Ontology biological process
Resource: http://www.geneontology.org/

Genes (139):
ABL1 ABL2 ARAP1 ARAP2 ARAP3 ARHGAP17 ARHGAP18 ARHGAP35 ARHGAP44 ARHGEF15 ARHGEF16 ARHGEF19 ARHGEF26 ARHGEF5 BAIAP2 BAIAP2L1 BCAS3 BICD1 BICD2 BST1 BST2 CAMSAP3 CAPN10 CAPN2 CAPN6
CCDC88A CDC42 CDK10 CDK2AP2 CELSR1 CIT CLASP2 CLIC4 CLN3 CORO1A CORO2B CRK CSF1R CYLD DAAM2 DAPK3 DIAPH1 DMTN DVL2 DVL3 EFNA5 EPHA3 ESAM EZR F11R
FAM107A FSCN1 FZD10 GPM6B GRHL3 GSK3A GSK3B HCK HIP1R HRAS HRG IFT54 IQCJ-SCHIP1 IQGAP1 IQGAP2 KATNBL1 LOC107987545 LRP1 MAP6 MAP6D1 MAPK1 MAPK3 MAPT MARK2 MID1
MLST8 MTOR NAA20 NEDD9 NEXN NGEF ODAM OR2A4 P2RX7 PAK1 PAK2 PAK3 PDGFA PDGFRA PDGFRB PEAK3 PFDN2 PLXNA3 PLXNB1 PRKAA1 PRKAA2 PRKACA PRKCD PRKCE PTK2
PTK2B RAC1 RAC2 RAC3 RALA RAPGEF3 RHOA RHOBTB1 RHOBTB2 RHOC RHOF RHOG RHOQ RICTOR RND1 RND2 RND3 ROCK1 ROCK2 S100A8 S100A9 SH3BP1 SIGLEC15 SLC4A2 SMIM22
SNCA SORBS3 SPATA4 SPEF1 STMN3 SYDE1 TAOK1 TAOK2 TESK1 TJP1 TPPP TRIM36 TRPM2 TWF2

Gene list: Regulation of Cytoskeleton Organization (GO:0051493)
